Organism: Homo sapiens
Source: Orphanet rare diseases and associated genes

Associated genes (1):
- DHX30 (DExH-box helicase 30): disease-causing germline mutation(s), PMID:34020708 PMID:29100085

Disease: Neurodevelopmental delay-intellectual disability-ataxia-feeding difficulty syndrome
A rare syndromic intellectual disability without congenital anomalies/specific dysmorphic phenotype characterized by delayed psychomotor development, severe intellectual disability, delayed or absent speech development, hypotonia, ataxic gait and feeding difficulties. Clinical symptoms are evident from early infancy. Majority of the patients also present with behavioral abnormalities (including autistic features, aggressive behavior, low frustration tolerance, and stereotypies such as hand-flapping). Additional clinical features may include inability to walk, seizures, hearing loss, sleep abnormalities, joint hyperlaxity. Nonspecific dysmorphic facial features (small head, strabismus, epicanthal folds, synophrys, high palate, low-set ears, orofacial hypotonia, full eyelids, and eversion of the lower lip) may also be present.
Identifier: ORPHA:647788
Parent terms: is a Rare syndromic intellectual disability without multiple congenital anomalies/dysmorphic syndrome
